Organism: Mus musculus
Source: DoRothEA, low-confidence levels D and E
Confidence scale: A (highest, curated) to E (lowest, predicted from motifs or co-expression)

Confidence E, positive mode of regulation (991):
Sigirr, Slc18b1, Arid5a, Mcur1, Comt, Smug1, Ttc23l, Adamtsl1, Tnfrsf25, Ifitm2, Sbno2, Spata24, Azi2, Cd209a, Tusc3, Tram2, Arl2, Mpnd, Bnc1, Atp9b, Dnah7a, Uxt, Steap1, Tmem256, Xpr1,
Nif3l1, Krt77, Ctnna1, Magix, Dcaf15, Ceacam10, C87436, Iqub, Rita1, Cdc25b, Ifitm1, Tmem179b, Dhfr, Lage3, Sec22c, Cstb, Cript, Tprn, Nipsnap1, Smim7, Efcab7, Fcrlb, Asb13, Commd8, Zfp397,
Pon1, Ndufb11, Kcnrg, Uspl1, Iglc1, Otud6a, Eme1, Crmp1, Ddo, Trappc4, Elp6, Erich4, Atp5f1d, Glod5, Adck5, Edf1, Rack1, Usp12, Eng, Myo1c, Fra10ac1, Igf1r, Tnfsfm13, Gtf3c1, Sub1,
Edrf1, Sp3, Cyb561, Zfy1, Nhs, Madd, Slc25a11, Rhot2, Txn2, Taf1c, M6pr, Gamt, Lrrc56, Map3k11, Arf5, Dab1, Spata33, Adam10, Selenon, Tmem141, Prss12, Trpt1, Zfp687, Nadk, Nrg3,
Stard13, Hcrtr1, Mrpl52, Ap4e1, Zfp106, Myo1g, Pex16, Rgr, Aga, Jund, Slc22a15, Apobec2, Yipf2, Spam1, Mtbp, Prpf19, Prpf40b, Pdlim2, Srpk3, Hdhd3, Sergef, Them6, Lamtor4, Mrgprg, Inpp5f,
Naa38, Higd2a, Nav2, Wdr54, Mrpl23, Odad3, Dbr1, Xlr5b, Nudt1, Tmem52, Mcrs1, Fam171a2, Cog3, Zfp511, Atp6v1a, Ift70a1, Tut7, Fbxl6, Fam174c, Misp3, Map3k7, Zfp850, Ldlrap1, Nr4a1, Grap,
Lin7b, Cnppd1, Sh3bp2, Mrpl34, Cops9, Taf5, Coq6, Cbx2, Card10, Nme3, Prrg2, Oas1a, Luc7l2, Ddah2, Wbp2nl, Vmp1, Pycard, Ddx39b, Mettl17, Elovl3, Gp5, Tmem250, Slc33a2, Gipc1, Or10j3b,
Rps25, Casp7, Evc2, Tmed3, Dlst, Cdc42bpg, Lats2, Snrpe, Iglc4, Cib1, Npat, Xlr5c, Dmap1, Ubl7, Relt, Ggh, Oga, Smpd2, Nosip, Ttc16, Wdr73, Retreg2, Slc39a4, Prdx2, Arhgef15,
Mid1, Cd209e, Abcb8, Zdhhc12, Zfp688, Brox, Tradd, Usp9y, Tssk6, Pdap1, Spr, Ergic3, Dnajb6, Zfp369, Ldb1, Tns2, Slc25a44, Slitrk3, Ccdc159, Thoc5, Nsun5, Mrps23, Zfp354c, Rnf113a2, Ncan,
Tgfa, Mfap1b, Ccdc106, Gstk1, Utp11, Tasor2, Zxdc, Sdf4, Gramd2b, Cog4, Dnah7c, Sgms2, Siglec15, Ifi27, Ddx17, Sytl1, Tmem63c, Hoxc4, Eipr1, Tmem154, Bcap31, Ctnnbip1, Tspo, Gucy1b1, Slc45a1,
Mapk9, Gabrb3, Eif3j1, Prss36, Gpsm1, Ptrhd1, Ppargc1b, Ankrd42, Pnkd, Ngrn, Zfp428, Ctdnep1, Mien1, Plekhm1, Adpgk, Arhgap22, Ccdc174, Ocel1, Ccnb1ip1, Cct2, Ndufb3, Swi5, Pusl1, Tmem39b, Ifitm6,
Arap1, Ncald, Chid1, Isca2, Otud7a, Map3k13, Vwa8, Ndufb2, Zdhhc5, Zfp296, Cks1b, Ebna1bp2, Crisp3, Themis2, Vwa5b2, Nudt22, Ppp1r14b, Sult2b1, Psmg3, Pik3c3, Zbtb7a, Plekha7, Erg, Trip13, Cptp,
Wrap53, Med18, Pak4, Tnfsf12, Fam110a, Taf1, Trpm8, Josd2, Ptk2b, Mtmr4, Gspt1, Cldnd1, Oaz2, Csk, Ostm1, Aadat, Decr2, Dgcr6, Ifitm3, Timm13, Coro1b, Samd10, Garin5a, Cox5b-ps, Glrx5,
Eif4a2, Tsr3, Cracr2b, Hyal5, Mrps34, Tnrc6a, Tdp1, Cd37, Cox5b, Chmp1a, Dicer1, Arsg, Canx, Ino80b, Dnah7b, Fdx1, Ephx2, Fam161b, Mfap1a, Klhl20, Lsm3, Agbl2, Patl1, Hnrnpf, Mrps26,
Oas1e, Abcc9, Taok2, Ccdc59, Ccl20, Sh3rf3, Cep85l, Pcnt, Zswim9, Aldh5a1, Or10j3, Cma1, Nudt14, Sdad1, Tmem131, Tmem14c, Hsd17b8, Mrpl27, Lefty1, Lpin3, 2810459M11Rik, Sec24c, Rex1bd, Rufy4, Trp53i13,
Slc48a1, Ldah, Hsf4, Drd5, Cldn11, Mn1, Dbi, Dppa4, Lrsam1, Eif1a, Tmem258, Rexo5, Smim22, Mrpl43, Pnkp, Bag6, Grpel2, Ndufs3, Brcc3, Clptm1l, Cavin3, Meaf6, Myoz1, Vkorc1, Eml2,
Dnajc4, Gmnn, Lzts2, Ccdc25, Pycr2, Fnta, Prkaca, Jmjd6, Pheta1, Dpp8, Lrrc49, Tmco4, Zfp607b, Ceacam1, Ppfia3, Calu, Snx20, Dop1b, Tank, Ppp1r16a, Cimap1b, Rnf208, Lamtor2, Slc12a7, Myg1,
Ppil1, Rpl26, Crisp1, Prep, Begain, Sh2d4a, Pfkfb3, Ifitm7, Lyg2, Cnfn, Myb, Hcfc1r1, Xiap, Egr3, Rcan3, Trim35, Vps37d, Eif2a, Eif4e2, Rarres2, Hcn3, Ndufb1, Tmem74bos, Pgap3, Vps53,
Exoc7, Hmgb1, Mzt2, Cfap90, Atpaf2, Nsmce1, Ttc22, Ssr2, Hps5, Otx2, Dbndd1, Abcd1, Itgb3bp, Igf2r, Lmntd2, Aida, Oas1b, BC004004, Cct5, Isoc2a, Szt2, Fgd4, Gas7, Col16a1, Cul4b,
Ppm1m, Dnph1, Mettl26, Naa40, Fer1l5, Ublcp1, Cplane1, Prepl, Kbtbd4, Kif4, Mical3, Ceacam2, Gatad1, Frrs1, Nop10, Six6, Abcb7, Bbox1, Ermard, Xlr5a, Cdc37l1, Crat, Mmp15, Gal3st4, Cntrob,
Mtss1, Wdr5b, Fbxw2, Plekhh2, Khdrbs1, Kank1, Tomm40, Mrpl48, Tbc1d10a, Spmip6, Dut, Ptpn11, Casp8, Dok4, Fmc1, Il4ra, Xrra1, Mospd3, Rps28, Amer3, Batf2, Zfp579, Erbb2, Il17re, Isoc2b,
Oas1f, Tk2, Pcdh9, Spn, Mdga2, Gjc2, Zfp60, Clip1, Ankrd34a, Zfp143, Zfp112, D5Ertd579e, Alkbh7, Zfp626, Fbl, Scamp3, Gal3st1, Abcg1, Malrd1, Sprn, Prdx5, Ninj2, Atg16l1, Iglc2, Nasp,
Lsm4, Spaca1, Laptm5, Ermardl2, Kctd20, Dtymk, Scoc, Rnf113a1, Coa3, Ston2, Xpc, Amph, Rab7b, Vmo1, Plcb3, Xrcc4, Pih1d1, Lck, Mrm2, Sac3d1, Ntmt1, Tnfaip2, Sf3b3, Dhx36, 2610028H24Rik,
Fgf20, Ndufc2, Efcab11, Efna4, Zfp524, Gon7, Il16, Rogdi, Plekhh3, Zfp202, Sirt2, Prkcsh, Pafah1b2, Brd9, Chchd2l2, Dnajc7, Smarcc2, Apobec3, Otud5, Lacc1, Acox3, Tmem167, Rbbp8nl, Cbx3, Zdhhc13,
Mef2a, Wdr83os, Tfg, Ptpn1, Ssna1, Gpaa1, D030056L22Rik, Pip4p2, Dnaaf5, Mageb5, Kcnab2, Fam32a, Cuedc2, Maged1, Pou2f3, Fbf1, Hddc3, Pym1, Tada3, Bfar, Eif3j2, Uqcc3, Yjefn3, Ccl11, Abr,
Mvb12a, Spg11, Akap12, Cep131, Sp7, Atm, Rpl28, Pgls, Mrpl57, Rchy1, Ankrd17, Cd209b, Rnf25, Cd4, Cyfip2, Ap1m1, Fam167b, Bud31, Tmem147, Fkbp14, Adam8, Ston1, Ift70a2, Cap1, Fscn1,
Gpr137, Akr1a1, Stub1, Aurkaip1, Ccdc61, Trappc14, Rpl35, Mettl21a, Serinc2, Uqcr10, Pdzk1ip1, Usp30, Sting1, Mvk, Mettl3, Ccdc39, Ndufb11b, Tmem203, Kri1, Igfbp7, Gja4, Qng1, Antkmt, Fgfr4, Dbx2,
Ubac1, Creb3l2, Oas1d, Gnptg, Robo1, Dedd2, Ptpn21, Zfp607a, Efhc1, Med10, Zfyve19, Pole4, Fam50b, Cox14, Oas1h, Mbtps2, Zfp575, Ppp1r35, Plekhm3, Mzb1, Tmem254, Tgif2, Fev, Cacna1c, Necap2,
Sftpa1, Psmd2, L3mbtl4, Kdm2a, Lrrc45, Stk36, Tcf7, Adat3, Pmvk, Zfp286, Pdzd11, Tnip1, Apom, Cenpb, Isg20, Mtrf1l, Sbk1, Otub1, Tmem219, Lmna, Hycc2, Naa50, Borcs6, Ift70b, Mocos,
Tmem38a, Trmt44, Tmem102, Vwa3a, Mettl23, Ube4a, Upf2, Scn5a, Mpv17, Ndufa13, Znhit1, Abhd14a, Slc13a3, Parp14, Adgre1, Ncam1, Cd209c, Aqp5, Fibp, Cfap61, Ret, Nme4, Magi3, Igfn1, Rnd1,
Eya3, Isy1, Pon3, Slc25a19, Iglc3, Cfap57, Dalrd3, Gzma, Ppp1ca, Rac1, Rslcan18, Aanat, Fndc10, Taf9b, Ik, Dguok, Mob3c, Atp6v1d, Ttpal, BB287469, Nsun2, Zscan29, Ssr4, Cib2, Pafah1b3,
Lefty2, Slc35e2, Mllt6, Med8, Nrg2, Fam174a, Gale, Bahd1, Efna3, Bcl7c, Ttll12, Egfl7, Rfxank, Wdr18, Cdk5, Hipk3, Nubp2, Itgae, Mgst2, Ctsg, Ndufb7, Mlst8, Pkn1, Eri2, Kctd17,
Zfy2, Cd209d, Lrrc61, Dapk3, Inka1, Cfp, Zfp59, Atpsckmt, Srpk2, Nr2f6, Hmg20a, Med11, Mlx, Slc41a3, Mrpl13, Lhpp, Pls3, Cacnb4, Vipr1, Rabac1, Ccdc9, Comtd1, Oas1c, Kifc2, Mul1,
Lpo, Zfp941, Hic1, Serf2, Brf2, Ankk1, Sptlc2, Plk3, Patz1, Fkbp2, Igfbp3, Mboat7, Arcn1, Prxl2b, Cyren, Fbxl12, Zfp110, Rassf7, Deaf1, Tm4sf19, Tfcp2, Iars1, Tatdn3, Eftud2, Frmd4b,
Kif5c, Rin3, Nsun3, Uba52, Slc39a11, Arhgap31, Ndor1, Lmf2, Depdc5, Cttn, Ptrh2, Ifrd1, Vav2, Gabbr1, Pde2a, Tgfb1i1, Zfp41, Tigd4, Trappc12, Mkks, Arhgef1, Tmem101, Ctsw, Tomm20l, Stard10,
Klhl21, Trpc4ap, Wnt3, Actn1, Nmnat2, Fbxw5, Hspbp1, Vps26b, Zfp276, Mpp4, Tmem184a, Lypla2, Eif4g1, Dlg4, Irf5, Ube2f, Ppfibp2, Ggcx, Bad, Tcf4, Tor1a, Polr2j, Tmem79, Foxn3, Atp6v1f,
Tefm, Spcs2, Tcf19, Ost4, Gzmm, Fank1, Snx3, Pgap2, Creb3, Ttyh3, BC016579, Atp13a1, Phpt1, Tomm20, Ubxn6, L1cam, Uqcr11, Acvr2a, Itga1, Arfip1, Itgb4, Exosc4, C1qtnf6, Ddx39a, Bcl11a,
Copz2, Tmcc2, Stmn3, Ech1, Adck2, Hsd11b2, Tex264, Trappc1, Eif2s1, Arhgap40, Tmtc1, Depdc1b, Dhrs4, Trappc2l, Lpar5, Sharpin, Twf2, Pnpla6, Hnrnpd, Tssc4, Asgr2, Chmp1b, Vps9d1, Nkiras2, Camkmt,
Hlcs, F2, Cldn23, Pradc1, Clic3, Ndufa2, Klhl2, Lman2, Bmp1, Rps6ka1, Appl2, Ccdc50, Nthl1, Mga, Ahctf1, Plec, Igsf8, Nipbl, Fkbpl, Srgap2, Aprt, Tent5d, Ecm2, Tysnd1, Zfp653,
Cpeb4, Wdr83, Pigf, Gpatch2l, Ap1s1, Cuta, Kif22, Csnk1a1, Oas1g, Tecr, Chd7, Dnah10, Nip7, Mon1b, Znhit2, Rara

Transcription factor: Etv2 (ets variant 2)
